Organism: Homo sapiens
Source: miEAA, miRTarBase mature

microRNAs (31):
- hsa-miR-1234-3p
- hsa-miR-1245a
- hsa-miR-136-3p
- hsa-miR-143-5p
- hsa-miR-1470
- hsa-miR-378a-5p
- hsa-miR-4287
- hsa-miR-4317
- hsa-miR-4421
- hsa-miR-4469
- hsa-miR-4503
- hsa-miR-4667-3p
- hsa-miR-4685-3p
- hsa-miR-4695-5p
- hsa-miR-4713-5p
- hsa-miR-548c-3p
- hsa-miR-564
- hsa-miR-5693
- hsa-miR-5699-3p
- hsa-miR-629-3p
- hsa-miR-6499-3p
- hsa-miR-6513-3p
- hsa-miR-6778-3p
- hsa-miR-6790-3p
- hsa-miR-6792-5p
- hsa-miR-6821-3p
- hsa-miR-6867-3p
- hsa-miR-7107-5p
- hsa-miR-7113-3p
- hsa-miR-8079
- hsa-miR-891a-3p

microRNA set: PAOX
